Organism: Homo sapiens
Source: Alliance of Genome Resources disease annotations
Evidence codes: IAGP association of genotype and phenotype; IEA electronic annotation

Associated genes (1):
- PAX6 (paired box 6): implicated, IAGP | implicated via orthology, IEA based on Pax6 (Mmu)

Disease: aniridia 1
An aniridia that has material basis in heterozygous mutation in the PAX6 gene on chromosome 11p13. Additional ocular anomalies are also common.
Identifier: DOID:0070532
Synonyms: AN1; cataracts, congenital, with late-onset corneal dystrophy
Parent terms: is a autosomal dominant disease; is a aniridia; is a corneal dystrophy; is a cataract
